# PANOBINOSTAT

Organism: Homo sapiens
Source: Enrichr library DGIdb Drug Targets 2024
Set type: protein targets of a drug or compound
Resource: https://dgidb.org/

Genes (22):
- ACTL6A (actin like 6A)
- BAP1 (BRCA1 associated deubiquitinase 1)
- CSF1R (colony stimulating factor 1 receptor)
- HDAC1 (histone deacetylase 1)
- HDAC10 (histone deacetylase 10)
- HDAC11 (histone deacetylase 11)
- HDAC2 (histone deacetylase 2)
- HDAC3 (histone deacetylase 3)
- HDAC4 (histone deacetylase 4)
- HDAC5 (histone deacetylase 5)
- HDAC6 (histone deacetylase 6)
- HDAC7 (histone deacetylase 7)
- HDAC8 (histone deacetylase 8)
- HDAC9 (histone deacetylase 9)
- MYCN (MYCN proto-oncogene, bHLH transcription factor)
- SIRT1 (sirtuin 1)
- SIRT2 (sirtuin 2)
- SIRT4 (sirtuin 4)
- SIRT5 (sirtuin 5)
- SIRT6 (sirtuin 6)
- SIRT7 (sirtuin 7)
- SMARCB1 (SWI/SNF related BAF chromatin remodeling complex subunit B1)
